negative regulation of kinase activity (GO:0033673)
Caenorhabditis elegans, WormEnrichr library GO Biological Process GeneRIF Predicted zscore

Set type: genes predicted for the term from their co-expression with genes already linked to it

Genes (200):
aap-1, afd-1, ama-1, apc-17, apr-1, arid-1, atg-9, atm-1, attf-3, B0511.12, bltp-2, bris-1, C01F1.6, C32D5.10, C50F2.2, cam-1, cbp-1, ced-5, chd-7, cip-2A, clk-2, clr-1, cmtr-1, cnk-1, cnt-2,
cyld-1, D1044.6, daf-1, daf-2, dagl-2, dcap-2, depd-5, dgk-4, dhhc-8, din-1, dip-2, dock-11, dpy-28, eel-1, egl-27, F07C6.4, F23H11.2, F25B4.3, F26G1.1, F41H10.3, F54B3.1, F56C9.10, fnip-2, fzr-1, gap-3,
gei-17, gei-8, gex-3, gld-4, gldi-3, glp-1, gls-1, gsox-1, hecd-1, hmp-2, hmr-1, hrpu-1, ikke-1, ing-3, inpp-4B, ints-2, jmjd-2, jmjd-4, K10C3.4, kin-18, kin-4, larp-5, lat-1, let-363, let-526,
let-711, let-765, lin-13, lin-36, lin-59, lrp-2, lst-6, M01B12.4, M03C11.3, M04F3.5, M106.2, maco-1, mask-1, mel-11, mel-28, mep-1, mig-38, mnk-1, mrck-1, mtm-10, mtm-3, mtm-6, nhl-2, npp-14, npp-3,
npp-7, npp-9, nte-1, nurf-1, pac-1, par-3, pcf-11, pde-2, pdzd-8, phkb-1, picc-1, picd-1, pifk-1A, pigw-1, pis-1, plx-1, pod-1, pole-1, ppm-1.D, pqe-1, pqn-20, pqn-41, pqn-59, pqn-87, prp-8,
ptc-1, ptp-3, pup-2, R04E5.8, rbc-2, rbr-2, rga-4, rict-1, rig-4, rin-1, rom-4, rpi-2, rrf-3, rsa-2, sam-10, sax-2, sax-7, scc-2, scc-3, scpr-1, sel-5, set-16, sin-3, sinh-1, smc-4,
smk-1, snf-6, snrp-200, sqv-5, srgp-1, ssl-1, sumv-1, sup-17, sur-2, T04C9.1, T11G6.5, T24B8.7, T28B11.1, taf-6.2, tbc-13, tbc-20, tbc-9, ten-1, tftc-1, tlk-1, tmem-131, tol-1, tra-2, trpp-9, trr-1,
tsct-2, ttc-17, ubr-5, unc-26, unc-34, unc-40, unc-71, vab-1, viln-1, vps-15, vps-50, W09G3.6, wnk-1, Y48G1C.8, Y50D7A.1, Y50D7A.8, Y60A3A.11, Y71F9B.6, Y75B8A.13, Y79H2A.3, Y92H12BM.1, zfp-1, ZK688.5, znf-236, zyg-9
